absent ethmoid bone
Xenopus laevis, Xenbase phenotype annotations

Absence of ethmoid bone.

Identifier: XPO:0125885
Synonyms: missing ethmoid bone

Genes whose perturbation gives this phenotype (2):
- chd1.S (chromodomain helicase DNA binding protein 1 S homeolog): morpholino injection PMID:32918369
- chd1.L (chromodomain helicase DNA binding protein 1 L homeolog): morpholino injection PMID:32918369
